Organism: Homo sapiens
Source: ChEA3 tissue library, circulatory
Content: genes co-expressed with the factor in samples of this tissue

Co-expressed genes (300):
ZNF2 WNT3 RPL23AP87 ZC3HAV1 DNAJA2 TOMM22 MIXL1 PPIE NUTF2 NUDT19 BAP1 TTLL2 GJD2 RAD52 CNOT9 RPS13P2 GABBR2 AC073055.2 CIROZ ZDHHC8BP NOG SCAND3 GTF3C5 NKX3-1 SLC7A9
SLC60A2P1 RP11-492D6.3 DCAKD PCDHA5 DLX6 CFAP157 RP11-354K4.1 TDRD12 HOMEZ TBX6 MIX23 ARPC4 BICDL2 RP11-154D6.2 CTD-2369P2.10 ZNF280B USP27X STK31 RP11-480I12.9 SIX3 METTL2A HMGN2P17 RP5-928E24.4 LIN52 ELAVL3
FXN BCL10 CELF5 AC005176.2 SLC25A48 ABC13-47656900H15.1 LYPD4 EEF1A1P31 IQCN AARS1P1 ABC12-47043100G14.2 ABHD17AP7 AC003958.6 AC004062.2 AC004866.1 AC005040.3 AC005042.1 AC005176.1 AC005176.3 AC005178.1 AC005626.3 AC005741.2 AC005777.3 AC005794.1 AC006070.12
AC006133.7 AC006328.1 AC006328.9 AC006335.10 AC006390.4 AC006499.9 AC007115.3 AC007322.1 AC007322.3 AC007322.5 AC007742.3 AC007967.2 AC007967.4 AC008622.1 AC008641.1 AC008984.7 AC009161.1 LINC03052 AC009237.6 AC009477.7 AC009480.4 AC009491.1 AC009892.2 AC009947.5 AC009969.1
AC010086.5 AC010141.1 AC010141.6 AC010141.8 AC010154.2 AC010518.2 AC010518.3 AC011233.2 AC011380.1 AC012005.2 AC012075.1 AC012363.1 AC013410.2 AC013442.1 AC015818.6 AC016734.1 AC018696.4 AC018880.1 AC018902.1 AC019185.3 AC022210.1 AC023274.4 AC023274.6 AC024082.3 AC026449.1
AC027124.2 AC027124.3 AC053503.2 AC055866.1 AC062016.3 AC063956.1 AC063956.2 AC068287.1 AC069499.1 AC073130.2 AC073464.6 AC078974.2 AC087499.8 AC087651.1 AC090955.5 AC091069.1 AC091304.1 AC092170.1 AC092601.1 AC092628.3 AC097463.2 AC097499.2 AC098784.1 AC103563.3 AC103563.6
AC104581.1 AC105009.1 AC106901.1 AC112719.1 AC114755.2 AC126407.1 AC127391.3 AC133104.2 AC136616.3 AC137675.1 AC138623.1 AC171558.2 ADAM20P3 AF196972.10 AF228730.5 AF238380.8 AGPAT5P1 AL031601.4 AL049872.1 AL135842.1 AL138751.1 AL158839.1 AL162426.1 AL356135.1 AL591704.7
AL645922.1 AP000244.11 AP000350.8 AP000567.27 AP000648.3 AP000705.6 AP000859.4 AP001506.1 AP001888.1 AP006294.2 AP1B1P2 APOOP3 ARAFP1 ARAFP2 ARAFP3 ARL2BPP7 ARL2BPP8 ARL5AP1 ATP5MC1P8 ATP6V0E1P4 B3GNT2P1 BCRP9 BNIP3P31 BOD1P2 BOLA3P1
BPY2DP BRD9P1 BRK1P2 BRWD1P1 BRWD1P2 BTBD7P2 BTG4P1 BUB1P1 C1QL1P1 CDRT15P5 C2orf69P4 CALML5 CDY12P CDY13P CDY14P CDY15P CDY17P CDY19P CDY1B CDY23P CDY2B CDY5P CDY8P CDY9P CEND1P1
CFTRP3 CH17-132F21.4 CH17-184J24.2 CH17-184J24.3 CH17-184J24.4 CH17-184J24.5 CH17-212P11.6 CH17-212P11.8 CH17-220P3.1 CH17-220P3.2 CH17-220P3.3 CH17-223I5.1 CH17-223I5.10 CH17-223I5.7 CH17-333M13.2 CH17-60O17.6 CHEK2P3 CHEK2P4 CLUHP2 COX6CP8 CR753845.1 CR759815.1 CR847794.1 CRIP1P1 CRYGEP
CRYGGP CST11 CST9LP2 CSTP1 CT45A8 CT45A9 CT476828.1 CT476828.10 CT476828.11 CT476828.12 CT476828.13 CT476828.14 CT476828.15 CT476828.16 CT476828.17 CT476828.18 CT476828.19 CT476828.2 CT476828.22 CT476828.23 CT476828.24 CT476828.25 CT476828.3 CT476828.4 CT476828.6
CT476828.7 CT476828.8 CT476828.9 CT47A1 CT47A10 CT47A2 CT47A3 CT47A4 CT47A5 CT47A6 CT47A7 CT47A8 CT47A9 CTA-21C21.1 CTA-415G2.2 CTB-47B8.4 CTB-60E11.12 CTB-83J4.3 CTC-233O10.1 CTC-258N23.3 CTC-281M20.3 CTC-394G3.1 CTC-457E21.4 CTC-457E21.7 CTC-550B14.10

Transcription factor: ZNF317 (zinc finger protein 317)
